microRNA set: GO0008340 determination of adult lifespan
Species: Homo sapiens
Database: miEAA, miRWalk GO mature

microRNAs (49):
hsa-let-7b-5p, hsa-miR-1-3p, hsa-miR-101-3p, hsa-miR-106b-5p, hsa-miR-10b-5p, hsa-miR-124-3p, hsa-miR-125a-5p, hsa-miR-125b-5p, hsa-miR-1285-3p, hsa-miR-150-5p, hsa-miR-155-5p, hsa-miR-15a-5p, hsa-miR-16-5p, hsa-miR-17-5p, hsa-miR-183-5p, hsa-miR-192-5p, hsa-miR-193b-3p, hsa-miR-196b-5p, hsa-miR-205-5p, hsa-miR-21-5p, hsa-miR-214-3p, hsa-miR-215-5p, hsa-miR-221-3p, hsa-miR-222-3p, hsa-miR-23b-3p,
hsa-miR-25-3p, hsa-miR-26a-5p, hsa-miR-26b-5p, hsa-miR-27a-3p, hsa-miR-296-5p, hsa-miR-30d-5p, hsa-miR-324-3p, hsa-miR-324-5p, hsa-miR-335-5p, hsa-miR-34a-5p, hsa-miR-380-5p, hsa-miR-421, hsa-miR-454-3p, hsa-miR-483-3p, hsa-miR-484, hsa-miR-485-5p, hsa-miR-504-5p, hsa-miR-605-5p, hsa-miR-608, hsa-miR-612, hsa-miR-615-3p, hsa-miR-7-5p, hsa-miR-877-3p, hsa-miR-93-3p
